# GO0004383 guanylate cyclase activity

Organism: Mus musculus
Source: miEAA, miRWalk GO mature

microRNAs (3):
mmu-miR-425-5p, mmu-miR-9-5p, mmu-miR-190a-5p
